decreased threshold for auditory brainstem response
Mus musculus, Mouse Genome Informatics, Mammalian Phenotype annotations of single-gene genotypes

reduction in the value at which one or more sound frequencies or broadband clicks first elicits a recordable response generated by electrical activity of neurons in the ascending auditory system

Identifier: MP:0011968
Parent terms: is a abnormal auditory brainstem response

Genes whose perturbation gives this phenotype (6):
- Atp2b2 (ATPase, Ca++ transporting, plasma membrane 2): Atp2b2<dfw-i5>/Atp2b2<dfw-i5> PMID:23792079
- Gjb6 (gap junction protein, beta 6): Gjb6<tm2.2Kwi>/Gjb6<tm2.2Kwi> PMID:24685692
- Ocm (oncomodulin): Ocm<tm1.1Ddsi>/Ocm<tm1.1Ddsi> PMID:26843644
- Pknox2 (Pbx/knotted 1 homeobox 2): Pknox2<em1Lff>/Pknox2<em1Lff> PMID:37247388
- Sobp (sine oculis binding protein): Sobp<jc>/Sobp<jc> PMID:16962269
- Trpa1 (transient receptor potential cation channel, subfamily A, member 1): Trpa1<tm1Kykw>/Trpa1<tm1Kykw> PMID:16630838
